Organism: Danio rerio
Source: FishEnrichr library GO Biological Process GeneRIF
Set type: genes linked to the term through PubMed papers that mention both

Genes (11):
cers1 cers2b cert1a gba2 notch1a notch3 s1pr1 s1pr2 sec24d smpd2a smpd5

Gene set: ceramide catabolic process (GO:0046514)
